Gene-disease associations from all sources, text mining included, DisGeNET
Organism: Homo sapiens
Each line gives the genes, then the name.

TRPM4 -> Progressive Familial Heart Block, Type Ib
SMN1, SMN2, TRPV4 -> Progressive Proximal Myelopathic Muscular Atrophy
TP63 -> Progressive alopecia
GNPTAB -> Progressive alveolar ridge hypertropy
CLN5, DNAJC5 -> Progressive brain disease
DDR2 -> Progressive calcification of costochondral cartilage
DSP -> Progressive cardiomyopathic lentiginosis syndrome
BFSP2, GFER, PAX6 -> Progressive cataract
NDUFS1 -> Progressive cavitating leukoencephalopathy
CACNA1A, ATXN1, PNPLA6, AGTPBP1, APTX -> Progressive cerebellar degeneration
ACVR1 -> Progressive cervical vertebral spine fusion
NKX2-1, GNAO1, PNKP -> Progressive chorea
KMT2B, VPS13A -> Progressive choreoathetosis
LMNA, BANF1, ZMPSTE24 -> Progressive clavicular acroosteolysis
BPTF, PSMD12, NOG -> Progressive conductive hearing impairment
PLOD1, PTCH1, STAC3, SEMA6A -> Progressive congenital scoliosis
ASAH1, GJB1, PNKP, VPS13A, TRPV4 -> Progressive distal muscular atrophy
CCDC88A, ZNHIT3, SEPSECS -> Progressive encephalopathy with edema, hypsarrhythmia, and optic atrophy-like syndrome
MAPT, PRNP, TAF1, MICU1 -> Progressive extrapyramidal muscular rigidity
JAG1, PRNP, TREX1 -> Progressive forgetfulness
NOG -> Progressive fusion 2nd-5th pip joints
POU3F4, GJB2, GJB6, PRPS1 -> Progressive hearing loss stapes fixation
KITLG -> Progressive hyperpigmentation
NECTIN1 -> Progressive hypotrichosis
SLC52A3 -> Progressive inspiratory stridor
ATP8, TRNL1, RRM2B -> Progressive intervertebral space narrowing
GRN, CNTNAP2 -> Progressive language deterioration
MMP13 -> Progressive leg bowing
LMNB2 -> Progressive loss of facial adipose tissue
AKT1, GFAP, NDUFS4, PIK3CA, PTEN -> Progressive macrocephaly
TBC1D24 -> Progressive myoclonic epilepsy with dystonia
ROBO3, DNA2, KIF21A -> Progressive ophthalmoplegia
OPA1 -> Progressive optic neuropathy
ABCA1, ARSA, LYST, PSAP, COA8 -> Progressive peripheral neuropathy
SLC25A19 -> Progressive polyneuropathy with bilateral striatal necrosis
B2M -> Progressive post hemorrhagic ventricular dilatation
CHAT, PABPN1 -> Progressive ptosis
KRT5 -> Progressive reticulate hyperpigmentation
PTDSS1 -> Progressive sclerosis of skull base
CAPN3 -> Progressive spinal muscular atrophy
